Organism: Caenorhabditis elegans
Source: Gene Ontology annotations
Aspect: molecular function
Evidence codes: IBA biological aspect of ancestor; IEA electronic annotation

Genes annotated directly (1):
- bpl-1 (BPL/LPL catalytic domain-containing protein): enables, IEA; IBA

GO term: biotin--[biotin carboxyl-carrier protein] ligase activity
Catalysis of the reaction: ATP + biotin + L-lysyl-[protein] = AMP + diphosphate + H+ + N(6)-biotinyl-L-lysyl-[protein].
Identifier: GO:0004077
Synonyms: biotin-protein ligase activity
Parent terms: is a ligase activity, forming carbon-nitrogen bonds; is a catalytic activity, acting on a protein
